Organism: Homo sapiens
Source: Harmonizome dataset DisGeNET Gene-Disease Associations
Set type: disease
Association: gene-disease associations curated from genetic association studies
Measurement: genetic association by data aggregation from genome-wide association and other genetic association studies

Genes (53):
- AHSA1 (activator of HSP90 ATPase activity 1)
- AIMP2 (aminoacyl tRNA synthetase complex interacting multifunctional protein 2)
- CABIN1 (calcineurin binding protein 1)
- CADM1 (cell adhesion molecule 1)
- COX8A (cytochrome c oxidase subunit 8A)
- CRK (CRK proto-oncogene, adaptor protein)
- CXCL1 (C-X-C motif chemokine ligand 1)
- CXCL2 (C-X-C motif chemokine ligand 2)
- CXCL6 (C-X-C motif chemokine ligand 6)
- FCGR2A (Fc gamma receptor IIa)
- FOLH1 (folate hydrolase 1)
- FTSJ1 (FtsJ RNA 2'-O-methyltransferase 1)
- FTSJ3 (FtsJ RNA 2'-O-methyltransferase 3)
- GOLGA4 (golgin A4)
- GRAP2 (GRB2 related adaptor protein 2)
- HLA-DRB1 (major histocompatibility complex, class II, DR beta 1)
- HSPD1 (heat shock protein family D (Hsp60) member 1)
- IL10 (interleukin 10)
- IL18 (interleukin 18)
- IL1B (interleukin 1 beta)
- IL4 (interleukin 4)
- IL6 (interleukin 6)
- ISYNA1 (inositol-3-phosphate synthase 1)
- ITGAL (integrin subunit alpha L)
- ITGB2 (integrin subunit beta 2)
- LEP (leptin)
- MAPK1 (mitogen-activated protein kinase 1)
- MAPK14 (mitogen-activated protein kinase 14)
- MAPK8 (mitogen-activated protein kinase 8)
- MT-CO1 (mitochondrially encoded cytochrome c oxidase I)
- MT-CO2 (mitochondrially encoded cytochrome c oxidase II)
- NOS2 (nitric oxide synthase 2)
- NOS3 (nitric oxide synthase 3)
- NPPB (natriuretic peptide B)
- NR3C2 (nuclear receptor subfamily 3 group C member 2)
- OCLN (occludin)
- PKD1 (polycystin 1, transient receptor potential channel interacting)
- PLA2G1B (phospholipase A2 group IB)
- PLB1 (phospholipase B1)
- PLG (plasminogen)
- POLDIP2 (DNA polymerase delta interacting protein 2)
- PRKD1 (protein kinase D1)
- PTGS1 (prostaglandin-endoperoxide synthase 1)
- PTGS2 (prostaglandin-endoperoxide synthase 2)
- RBM45 (RNA binding motif protein 45)
- RNF19A (ring finger protein 19A, RBR E3 ubiquitin protein ligase)
- SELENBP1 (selenium binding protein 1)
- SIGLEC14 (sialic acid binding Ig like lectin 14)
- SIGLEC9 (sialic acid binding Ig like lectin 9)
- TNF (tumor necrosis factor)
- TUBGCP2 (tubulin gamma complex component 2)
- VIM (vimentin)
- YWHAZ (tyrosine 3-monooxygenase/tryptophan 5-monooxygenase activation protein zeta)

Gene set: Group B Streptococcal Infection
Link: https://www.disgenet.org/browser/0/1/0/C2020625
